microRNA set: GO0006268 dna unwinding involved in replication
Species: Mus musculus
Database: miEAA, miRWalk GO mature

microRNAs (4):
mmu-miR-17-5p, mmu-miR-24-3p, mmu-miR-297a-5p, mmu-miR-301b-3p
